histone H3K79 trimethyltransferase activity
Rattus norvegicus, Gene Ontology annotations

Catalysis of the reaction: L-lysyl79-[histone H3] + 3 S-adenosyl-L-methionine = 3 H+ + N6,N6,N6-trimethyl-L-lysyl79-[histone H3] + 3 S-adenosyl-L-homocysteine. This reaction is the successive addition of up to three methyl group to the lysine residue at position 79 of the histone H3 protein, producing H3K79me3.

Identifier: GO:0140956
Synonyms: histone H3K79 trimethylase activity; histone lysine N-trimethyltransferase activity (H3-K79 specific); histone trimethylase activity (H3-K79 specific); histone trimethyltransferase activity (H3-K79 specific); histone-H3K79 trimethyltransferase activity
Parent terms: is a histone H3K79 methyltransferase activity
Aspect: molecular function
Evidence codes: IEA electronic annotation; ISO sequence orthology

Genes annotated directly (1):
- Dot1l (DOT1 like histone lysine methyltransferase): enables, IEA; ISO
